# acetyl-CoA C-acyltransferase activity

Organism: Macaca mulatta
Source: Gene Ontology annotations
Aspect: molecular function
Evidence codes: IBA biological aspect of ancestor; IEA electronic annotation

Catalysis of the reaction: acyl-CoA + acetyl-CoA = CoA + 3-oxoacyl-CoA.

Genes annotated directly (4):
- HADHB (hydroxyacyl-CoA dehydrogenase trifunctional multienzyme complex subunit beta): enables, IEA
- SCP2 (sterol carrier protein 2): enables, IEA
- ACAA1 (acetyl-CoA acyltransferase 1): enables, IEA; IBA
- ACAA2 (acetyl-CoA acyltransferase 2): enables, IEA

Further genes annotated to more specific terms (5):
ACAT1, ACAT2, CUL5, F6TB05, F7CFF5

Identifier: GO:0003988
Synonyms: 2-keto-acyl thiolase activity; 3-ketoacyl coenzyme A thiolase activity; 3-ketoacyl-CoA thiolase activity; 3-ketothiolase activity; acetoacetyl-CoA beta-ketothiolase activity; acetyl-CoA acyltransferase activity
Parent terms: is a acyltransferase activity, transferring groups other than amino-acyl groups
Child terms with annotated genes: acetyl-CoA C-acetyltransferase activity (8)
